Organism: Homo sapiens
Source: DSigDB
Evidence: PubChem bioassay activity

Targets (1):
- YES1 (YES proto-oncogene 1, Src family tyrosine kinase): Potency 0.7723 uM

Compound: JNJ-7706621
